GOBP_POSITIVE_REGULATION_OF_STEM_CELL_PROLIFERATION
Mus musculus, MSigDB 2026.2.Mm, GO biological process

positive regulation of stem cell proliferation

Exact source: GO:2000648

Members (35):
Bmp4, Dppa2, Sox11, Sirt6, Kat7, Nr2e1, Mir205, N4bp2l2, Hdac5, Setd1a, Tgfbr1, Nfya, Ltbp3, Ptprc, Gja1, Epcam, Mir702, Ccne1, Tert, Tgfb1, Kitl, Taf4b, Cxcl1, Prnp, Pdcd2,
Tbx3, Vegfc, Hnrnpu, Mir320, Hmga2, Kdm1a, Ngf, Fermt2, Thpo, Atxn1l
